Set: MP_ENHANCED_CONDITIONED_PLACE_PREFERENCE_BEHAVIOR
Species: Mus musculus
Database: MSigDB 2026.2.Mm, Mammalian Phenotype Ontology
Description: increase in the ability of an animal to learn and remember an association between a putative rewarding internal state produced by a xenobiotic or drug with a neutral, unchanging environment
Exact source: MP:0009713

Members (10):
- Slc6a4 (solute carrier family 6 (neurotransmitter transporter, serotonin), member 4)
- Gpr139 (G protein-coupled receptor 139)
- Homer2 (homer scaffolding protein 2)
- Oprm1 (opioid receptor, mu 1)
- Prlhr (prolactin releasing hormone receptor)
- Rps6ka5 (ribosomal protein S6 kinase A5)
- Atp1a3 (ATPase, Na+/K+ transporting, alpha 3 polypeptide)
- Per2 (period circadian clock 2)
- Homer1 (homer scaffolding protein 1)
- Chrna4 (cholinergic receptor, nicotinic, alpha polypeptide 4)
